Organism: Mus musculus
Source: miEAA, NPInter mature

microRNAs (3):
mmu-miR-328-3p mmu-miR-376b-3p mmu-miR-6395

microRNA set: NONMMUG036283
